galactosylceramide metabolic process (GO:0006681)
Homo sapiens, miEAA, GO Annotations indirect mature

microRNAs (1):
hsa-miR-26b-5p
